# mouse aging anti gomperz

Organism: Homo sapiens
Source: Enrichr library Enrichr Users Contributed Lists 2020
Set type: gene lists contributed by users
Resource: https://maayanlab.cloud/Enrichr

Genes (11):
- PPARG (peroxisome proliferator activated receptor gamma)
- CASP2 (caspase 2)
- MGMT (O-6-methylguanine-DNA methyltransferase)
- HTR1B (5-hydroxytryptamine receptor 1B)
- STUB1 (STIP1 homology and U-box containing protein 1)
- XRCC6 (X-ray repair cross complementing 6)
- ATM (ATM serine/threonine kinase)
- XRCC5 (X-ray repair cross complementing 5)
- SOCS2 (suppressor of cytokine signaling 2)
- FN1 (fibronectin 1)
- JUND (JunD proto-oncogene, AP-1 transcription factor subunit)
